Organism: Homo sapiens
Source: Enrichr library Rummagene signatures
Set type: gene sets mined from supplementary tables of open-access papers
Resource: https://rummagene.com/

Labelled down (19):
CDC42BPG, MAPK3, HIPK2, PRKCA, PRKCB, ATM, TTK, PAK4, CDK2, CDK1, CDK7, MAPK9, MAPK10, PAK1, CDK5, CAMK2A, MAPK8, CDK4, RPS6KA3

Gene list: PMC10081281-media-3.xlsx-E420K Down-Id
Study: PMC10081281
